Organism: Caenorhabditis elegans
Source: WormBase development annotations

Genes expressed at this stage (13):
- ldb-1 (LIM domain-binding protein 1;LIM interaction domain-containing protein): WBPaper00004360
- mab-20 (Semaphorin-2A): WBPaper00003939
- elt-3 (Transcription factor elt-3): WBPaper00003515
- lir-1 (BED-type domain-containing protein;LIn-26 Related): WBPaper00003532
- unc-129 (BMP-like protein unc-129): WBPaper00003139
- ZK643.2 (putative deoxycytidylate deaminase): WBPaper00002318
- acs-1 (Medium-chain acyl-CoA ligase ACSF2, mitochondrial): WBPaper00040893
- ced-11 (Protein ced-11): WBPaper00052844
- aldo-2 (Fructose-bisphosphate aldolase 2): WBPaper00005281
- nhr-25 (Nuclear hormone receptor family member nhr-25): WBPaper00004124
- pha-4 (Defective pharyngeal development protein 4): WBPaper00002565
- unc-42 (Homeobox protein unc-42): WBPaper00003555
- let-502 (Rho-associated protein kinase let-502): WBPaper00002726

Further genes annotated to more specific terms (220):
ceh-6, hsp-16.48, csb-1, smd-1, such-1, vab-15, zag-1, nrde-3, mbk-1, nhr-69, tbx-11, pgp-3, egl-5, sli-1, mab-21, fli-1, ceh-41, flh-1, nhr-49, kal-1, ges-1, hsp-16.41, dpy-31, ceh-51, tbx-9,
zip-7, mnm-2, eff-1, let-526, lin-39, tps-2, C25D7.10, rtfo-1, ceh-14, daao-1, smo-1, ceh-32, nop-1, lgg-2, srp-2, sdz-28, emb-9, ceh-16, alr-1, tbc-2, cdc-42, mir-55, tlp-1, tbx-8, nos-2,
F21D5.9, ham-1, C50F7.5, eef-1A.1, sup-26, unc-84, ceh-2, lnp-1, nfyb-1, ifb-1, slr-2, swsn-2.2, pag-3, ced-10, pbrm-1, fax-1, nhr-171, tol-1, swan-1, cic-1, R144.3, gfi-3, attf-4, nlp-11, let-805,
pen-2, odc-1, lsy-2, lin-32, cdk-8, cye-1, pyr-1, lin-12, sup-37, mab-5, glp-1, smp-1, mec-8, glo-1, ama-1, sel-10, his-71, pros-1, sta-1, nhr-68, lin-26, fkh-4, lin-11, cnd-1, zip-8,
epi-1, cdc-5L, let-765, mir-54, unc-44, cec-1, cdh-4, pal-1, moe-3, pam-1, unc-130, vab-7, agr-1, saeg-2, cki-2, ptp-3, B0310.2, rad-54.L2, xnp-1, F16B12.6, lam-3, hsp-16.2, dhhc-10, nos-1, dsh-2,
let-23, ceh-36, spv-1, lin-3, arf-1, vem-1, mnp-1, adr-1, fkh-3, hrpr-1, nhr-23, ceh-21, lsy-27, die-1, ceh-43, pgrn-1, hsp-16.1, snx-1, hmp-1, ret-1, skr-1, T22C8.3, ulp-2, hrg-1, cnp-3,
ing-3, arf-6, his-60, cam-1, egl-18, swsn-7, unc-108, hil-1, dsl-1, arf-5, unc-62, ddr-2, rncs-1, fmi-1, ceh-17, coh-1, elt-6, dlg-1, eor-1, pes-7, unc-120, rbm-26, hmr-1, elt-1, xol-1,
lpr-3, mir-57, ina-1, ahr-1, pxn-2, ttx-3, egl-27, unc-75, tbx-2, gstk-1, lim-6, hrg-3, dxbp-1, skn-1, phf-5, sma-9, set-13, plr-1, ceh-13, ect-2, gadr-1, lev-11, tra-4, hda-1, div-1,
ham-3, gon-14, flh-2, cep-1, myrf-2, vab-2, dna-2, metl-13, efn-4, mir-56, unc-60, unc-73, sup-35, pst-2, pat-4, vab-3, dhp-2, ari-1.1, pha-1, madf-10

Life stage: late cleavage stage embryo Ce
210-350min after first cleavage at 20 Centigrade. Proliferate from 421 cells to 560 cells. The stage before the fast cleavage of cells finishes.
Identifier: WBls:0000014
Parent terms: is a occurrent; is a C. elegans life stage occurring during proliferating embryo; part of proliferating embryo Ce
Child terms with annotated genes: enclosing embryo Ce (222)
